# NAMPT

Organism: Homo sapiens
Source: miEAA, miRTarBase mature

microRNAs (16):
hsa-miR-4452 hsa-miR-4422 hsa-miR-26a-5p hsa-miR-4662a-5p hsa-miR-34a-5p hsa-miR-223-3p hsa-miR-183-3p hsa-miR-155-5p hsa-miR-6835-3p hsa-miR-491-3p hsa-miR-218-5p hsa-miR-26b-5p hsa-miR-4803 hsa-miR-32-3p hsa-miR-16-5p hsa-miR-2681-3p
